abnormal vitamin level
Mus musculus (genes given as human orthologs), Harmonizome dataset MPO Gene-Phenotype Associations

any anomaly in the concentration of any of the organic substances found in food that are necessary in trace amounts for normal metabolic function (Mammalian Phenotype Ontology, MP_0005400)

Link: http://www.informatics.jax.org/searches/Phat.cgi?id=MP:0005400
Set type: phenotype
Association: gene-phenotype associations from phenotyping studies of knockout mice
Measurement: association by various assays depending on phenotype

Genes (43):
- ADH7 (alcohol dehydrogenase 7 (class IV), mu or sigma polypeptide)
- SLC34A3 (solute carrier family 34 member 3)
- LRAT (lecithin retinol acyltransferase)
- ABCA4 (ATP binding cassette subfamily A member 4)
- KL (klotho)
- SLC19A3 (solute carrier family 19 member 3)
- STRA6 (signaling receptor and transporter of retinol STRA6)
- MTHFD1 (methylenetetrahydrofolate dehydrogenase, cyclohydrolase and formyltetrahydrofolate synthetase 1)
- VDR (vitamin D receptor)
- SLC34A1 (solute carrier family 34 member 1)
- RBP2 (retinol binding protein 2)
- AKR1B1 (aldo-keto reductase family 1 member B)
- SLC23A2 (solute carrier family 23 member 2)
- SLC34A2 (solute carrier family 34 member 2)
- TRPV5 (transient receptor potential cation channel subfamily V member 5)
- GC (GC vitamin D binding protein)
- CLDN16 (claudin 16)
- ABCB4 (ATP binding cassette subfamily B member 4)
- DGAT1 (diacylglycerol O-acyltransferase 1)
- RBP7 (retinol binding protein 7)
- RBP1 (retinol binding protein 1)
- AKR1A1 (aldo-keto reductase family 1 member A1)
- GALNT3 (polypeptide N-acetylgalactosaminyltransferase 3)
- RDH16 (retinol dehydrogenase 16)
- BCO1 (beta-carotene oxygenase 1)
- FOLR1 (folate receptor alpha)
- RBP4 (retinol binding protein 4)
- SLC23A1 (solute carrier family 23 member 1)
- CYP24A1 (cytochrome P450 family 24 subfamily A member 1)
- SIK3 (SIK family kinase 3)
- TTPA (alpha tocopherol transfer protein)
- CYP27A1 (cytochrome P450 family 27 subfamily A member 1)
- FGF23 (fibroblast growth factor 23)
- RGN (regucalcin)
- MTHFS (methenyltetrahydrofolate synthetase)
- ABCA1 (ATP binding cassette subfamily A member 1)
- PHEX (phosphate regulating endopeptidase X-linked)
- RHO (rhodopsin)
- PITPNA (phosphatidylinositol transfer protein alpha)
- CYP7A1 (cytochrome P450 family 7 subfamily A member 1)
- PLTP (phospholipid transfer protein)
- CD320 (CD320 molecule)
- TTR (transthyretin)
